Organism: Danio rerio
Source: Alliance of Genome Resources curated wild-type expression
Aspect: zebrafish anatomy

Genes expressed here (2):
- slc32a1 (solute carrier family 32 member 1): (Hatching:Long-pec, RNA in situ) PMID:27553035; (Pharyngula:Prim-15, RNA in situ) PMID:27553035; 2 more
- lmx1bb (LIM homeobox transcription factor 1, beta b): (Pharyngula:Prim-15, RNA in situ) PMID:27553035

Structure: inhibitory interneuron
Identifier: ZFA:0009225
Synonyms: inhibitory interneurons
Parent terms: is a interneuron
